# glycogen storage disease VI

Organism: Caenorhabditis elegans
Source: Alliance of Genome Resources disease annotations
Evidence codes: IEA electronic annotation

A glycogen storage disease characterized by enlargement of the liver, moderately low blood sugar, elevated levels of acetone and other ketone bodies in the blood and moderate growth retardation.

Associated genes (1):
- pygl-1 (Alpha-1,4 glucan phosphorylase): implicated via orthology, IEA based on PYGL (Hsa), Pygl (Mmu), Pygl (Rno)

Identifier: DOID:2754
Synonyms: glycogenosis 6; Glycogenosis Type VI; glycogenosis VI; Glycogen storage disease 6; glycogen storage disease type VI; GSD6
Parent terms: is a autosomal recessive disease; is a glycogen storage disease; is a liver disease
